# Alzheimer's disease

Organism: Homo sapiens
Source: Harmonizome dataset PhosphoSitePlus Phosphosite-Disease Associations
Set type: disease
Association: protein-disease associations where mutation of phosphosite on protein is implicated in disease
Measurement: association by literature curation

A dementia that results in progressive memory loss, impaired thinking, disorientation, and changes in personality and mood starting in late middle age and leads in advanced cases to a profound decline in cognitive and physical functioning and is marked histologically by the degeneration of brain neurons especially in the cerebral cortex and by the presence of neurofibrillary tangles and plaques containing beta-amyloid. It is characterized by memory lapses, confusion, emotional instability and progressive loss of mental ability.. A progressive, neurodegenerative disease characterized by loss of function and death of nerve cells in several areas of the brain leading to loss of cognitive function such as memory and language.|A degenerative disease of the BRAIN characterized by the insidious onset of DEMENTIA. Impairment of MEMORY, judgment, attention span, and problem solving skills are followed by severe APRAXIAS and a global loss of cognitive abilities. The condition primarily occurs after age 60, and is marked pathologically by severe cortical atrophy and the triad of SENILE PLAQUES; NEUROFIBRILLARY TANGLES; and NEUROPIL THREADS. (From Adams et al., Principles of Neurology, 6th ed, pp1049-57)|A dementia which is an incurable disease of unknown cause, starting in late middle age or in old age, that results in progressive memory loss, impaired thinking, disorientation, and changes in personality and mood, that leads in advanced cases to a profound decline in cognitive and physical functioning, and that is marked histologically by the degeneration of brain neurons especially in the cerebral cortex and by the presence of neurofibrillary tangles and plaques containing beta-amyloid. (Experimental Factor Ontology, EFO_0000249)

Genes (17):
- APLP2 (amyloid beta precursor like protein 2)
- APP (amyloid beta precursor protein)
- DNM1L (dynamin 1L)
- DPYSL2 (dihydropyrimidinase like 2)
- GSK3B (glycogen synthase kinase 3 beta)
- MAP1B (microtubule associated protein 1B)
- MAP2 (microtubule associated protein 2)
- MAP2K1 (mitogen-activated protein kinase kinase 1)
- MAP2K2 (mitogen-activated protein kinase kinase 2)
- MAPT (microtubule associated protein tau)
- NEFH (neurofilament heavy chain)
- NEFM (neurofilament medium chain)
- PPP2CA (protein phosphatase 2 catalytic subunit alpha)
- RAF1 (Raf-1 proto-oncogene, serine/threonine kinase)
- RPS6KB1 (ribosomal protein S6 kinase B1)
- SNCA (synuclein alpha)
- SQSTM1 (sequestosome 1)
